tRNA aminoacylation
Candidozyma auris, Gene Ontology annotations

The chemical reactions and pathways by which the various amino acids become bonded to their corresponding tRNAs. The most common route for synthesis of aminoacyl tRNA is by the formation of an ester bond between the 3'-hydroxyl group of the most 3' adenosine of the tRNA and the alpha carboxylic acid group of an amino acid, usually catalyzed by the cognate aminoacyl-tRNA ligase. A given aminoacyl-tRNA ligase aminoacylates all species of an isoaccepting group of tRNA molecules.

Identifier: GO:0043039
Synonyms: aminoacyl-tRNA biosynthesis; aminoacyl-tRNA biosynthetic process; tRNA charging
Parent terms: is a tRNA metabolic process; is a amino acid activation
Child terms with annotated genes: tRNA aminoacylation for protein translation (66)
Aspect: biological process
Evidence codes: IEA electronic annotation

Genes annotated directly: acts upstream of or within, IEA (17):
B9J08_000356 B9J08_000975 B9J08_001122 B9J08_001156 B9J08_002778 B9J08_003290 B9J08_003330 B9J08_003934 CJI97_000356 CJI97_000994 CJI97_001450 CJI97_001484 CJI97_002833 CJI97_003365 CJI97_003405 CJI97_004088 CJI97_005710

Further genes annotated to more specific terms (52):
B9J08_000200, B9J08_000522, B9J08_001049, B9J08_001095, B9J08_001413, B9J08_001624, B9J08_001765, B9J08_001797, B9J08_001878, B9J08_001999, B9J08_002113, B9J08_002115, B9J08_002116, B9J08_002651, B9J08_002826, B9J08_003256, B9J08_003501, B9J08_003708, B9J08_003918, B9J08_004145, B9J08_004297, B9J08_004400, B9J08_004730, B9J08_004993, B9J08_005057,
CJI97_000203, CJI97_000524, CJI97_000789, CJI97_001069, CJI97_001191, CJI97_001430, CJI97_001511, CJI97_001686, CJI97_002190, CJI97_002304, CJI97_002306, CJI97_002307, CJI97_002426, CJI97_002458, CJI97_002539, CJI97_002704, CJI97_002881, CJI97_003331, CJI97_003575, CJI97_003782, CJI97_004103, CJI97_004208, CJI97_004359, CJI97_004463, CJI97_004721,
CJI97_005076, CJI97_005141
